Organism: Homo sapiens
Source: Harmonizome dataset HPO Gene-Disease Associations
Set type: phenotype
Association: gene-phenotype associations by mapping disease genes to disease phenotypes
Measurement: association by data aggregation

Genes (114):
ACADVL ACTA1 AGL AIFM1 ANO5 AR B3GALNT2 B3GNT1 B4GALT1 BAG3 C19orf12 CAPN3 CAV3 CAVIN1 CHKB CNBP COG8 COL4A1 COL6A1 COL6A2 COL6A3 COL9A3 COQ2 CPT1A CPT2
CRPPA CRYAB DAG1 DMD DMGDH DNA2 DNAJB6 DNM2 DOK7 DPM1 DPM2 DPM3 DYSF EMD ENO3 FAM111B FHL1 FKRP FKTN FLNC GAA GFPT1 GMPPB GNE GOSR2
HINT1 HNRNPDL ISCU ITGA7 KCNA1 LAMA2 LAMP2 LARGE1 LDB3 LDHA LMNA LPIN1 MATR3 MGME1 MVK MYF6 MYH14 MYH7 MYOT NEB NSUN2 OCRL ORAI1 PGAM2 PGM1
PHKA1 PLA2G6 PLEC PLEKHG5 PNPLA2 POLG POLG2 POMGNT1 POMK POMT1 POMT2 PYGM RBCK1 RYR1 SCN4A SETX SGCA SGCB SGCG SIL1 SLC16A1 SLC25A20 STIM1 SUCLA2 SYNE1
SYNE2 TCAP TFG TIA1 TK2 TMEM165 TRAPPC11 TRIM32 TRPV4 TSFM TTN VCP VPS13A XK

Gene list: abnormal levels of creatine kinase in blood
Link: http://compbio.charite.de/hpoweb/showterm?id=HP:0040081
